Phenotype: increased urine insulin level
Species: Mus musculus
Database: Mouse Genome Informatics, Mammalian Phenotype annotations of single-gene genotypes
Description: a greater amount of insulin in the urine compared to the normal state
Identifier: MP:0011559
Parent terms: is a abnormal urine insulin level

Genes whose perturbation gives this phenotype (1):
- Clcn5 (chloride channel, voltage-sensitive 5): Clcn5<tm2.1Tjj>/Y PMID:20430975; Clcn5<tm1Tjj>/Y PMID:20430975
